apterous-expressing neuron of the lateral cluster of the thorax Ap2
Drosophila melanogaster, Alliance of Genome Resources curated wild-type expression

Apterous-expressing neuron of the lateral cluster that is the second neuron of the cluster to be generated, after the Ap1 neuron (Baumgardt et al., 2009). It is not peptidergic (Baumgardt et al., 2007).

Identifier: FBbt:00110870
Synonyms: Ap2 neuron; Tv2 neuron
Parent terms: is a apterous-expressing neuron of the lateral cluster of the thorax

Genes expressed here (2):
- klu (klumpfuss): (embryonic stage 14, immunohistochemistry) PMID:23633512; (embryonic stage 13, immunohistochemistry) PMID:23633512
- svp (seven up): (embryonic stage 16, immunohistochemistry) PMID:22071101; (embryonic stage 17, immunohistochemistry) PMID:22071101; 1 more
